GO term: G protein-coupled glutamate receptor binding
Species: Canis lupus familiaris
Database: Gene Ontology annotations
Description: Binding to a G protein-coupled glutamate receptor (a metabotropic glutamate receptor).
Identifier: GO:0035256
Synonyms: G-protein coupled glutamate receptor binding; metabotropic glutamate receptor binding
Parent terms: is a G protein-coupled receptor binding; is a glutamate receptor binding
Child terms with annotated genes: type 2 metabotropic glutamate receptor binding (1); type 3 metabotropic glutamate receptor binding (1); type 5 metabotropic glutamate receptor binding (2)
Aspect: molecular function
Evidence codes: IBA biological aspect of ancestor; IEA electronic annotation

Genes annotated directly (3):
- HOMER2 (homer scaffold protein 2): enables, IEA
- HOMER3 (homer scaffold protein 3): enables, IEA; IBA
- HOMER1 (homer scaffold protein 1): enables, IEA; IBA

Further genes annotated to more specific terms (3):
PRNP, NECAB2, NHERF1
